GO term: S-shaped body morphogenesis
Species: Macaca mulatta
Database: Gene Ontology annotations
Description: The process in which the S-shaped body is generated and organized. The S-shaped body is the successor of the comma-shaped body that contributes to the morphogenesis of the nephron.
Identifier: GO:0072050
Parent terms: is a anatomical structure morphogenesis; part of nephron morphogenesis
Child terms with annotated genes: metanephric S-shaped body morphogenesis (4)
Aspect: biological process
Evidence codes: IEA electronic annotation

Genes annotated directly (3):
- HES1 (hes family bHLH transcription factor 1): involved in, IEA
- HES5 (hes family bHLH transcription factor 5): involved in, IEA
- LHX1 (LIM homeobox 1): involved in, IEA

Further genes annotated to more specific terms (3):
- PKD2 (polycystin 2, transient receptor potential cation channel)
- WT1 (WT1 transcription factor)
- PAX8 (paired box 8)
